Organism: Rattus norvegicus
Source: Gene Ontology annotations
Aspect: biological process
Evidence codes: IBA biological aspect of ancestor; IDA direct assay; IEA electronic annotation

Genes annotated directly (1):
- Dut (deoxyuridine triphosphatase): involved in, IDA PMID:1315924; IDA PMID:3032103; IEA; IBA

GO term: dUTP catabolic process
The chemical reactions and pathways resulting in the breakdown of dUTP, deoxyuridine (5'-)triphosphate.
Identifier: GO:0046081
Synonyms: dUTP breakdown; dUTP catabolism; dUTP degradation
Parent terms: is a deoxyribonucleoside triphosphate catabolic process; is a pyrimidine deoxyribonucleoside triphosphate catabolic process; is a pyrimidine deoxyribonucleotide catabolic process; is a dUTP metabolic process
